LN428
Homo sapiens, Harmonizome dataset DepMap CRISPR Gene Dependency

Glioblastoma cell line (Cancer Dependency Map)

Link: https://depmap.org/portal/cell_line/ACH-000455
Set type: cell line
Association: gene-cell line associations by sensitivity of cell line to gene knockdown
Measurement: relative cell proliferation

Genes (308):
TPCN1, ECHS1, AP2A1, ZXDA, PEAK3, RAB2A, ABL2, AP2B1, C2orf66, PICALM, KRT37, FAM234B, ANKH, WDFY3, ZNF853, GATA5, CPQ, HOOK3, SNX20, NFATC4, DRAM1, GNS, SHD, TAC3, LYSET,
ZFYVE9, KRT36, CHCT1, NPC1, CFP, TSLIG2, SUPT3H, KLF8, FBXL18, MRPL52, TTBK2, MAGEB2, RSBN1, DNTTIP1, POTEM, RHNO1, ACSM4, MTFR1, CXCL12, AKR7A3, C1QTNF2, ZNF226, RAB5C, IL36R, ZNF219,
FCHO2, BMP4, ATAD3B, VSIG4, HRH1, ERI1, AVEN, DSTYK, TSPAN9, LMBRD2, TXNDC17, HSD11B1L, OR10Q1, AQP3, COL20A1, SPATA19, INAFM1, EIPR1, TRPV5, CATIP, AMPD1, ASNS, LAPTM5, SMCO4, MYL4,
AMH, PAG1, NANOGNB, JTB, PPP1R3D, H4C6, C1orf53, SAMD9, OR5C1, SPTBN5, SLC6A8, SKIC2, BCL10, CPEB3, SLC16A8, PTRH1, ANKRD45, LDLR, CFHR3, PTHLH, USP17L10, SPRING1, GUCY2D, KHSRP, EN1,
OXSM, LMTK3, TOR3A, ZNF662, STK24, LRRC8B, SLFN14, PARD6A, IFNL2, NAA38, H4C2, GTPBP8, LARP7, FKBPL, MORC4, PINX1, OR2C1, DLGAP5, SLC16A1, IER5, DCPS, TFB1M, GNG11, SERPINE1, FAM167B,
CENPO, PPM1L, MRPL22, CILP2, ABCA12, WDR4, NARS2, ZBTB4, OR5K4, IGSF9, MED25, H4C9, ADAT2, COMT, ZNF697, NTN1, EVI5L, PTCHD4, DPH6, KRTAP19-4, ELAVL1, RBM26, GOLT1B, TIAL1, USB1,
VKORC1L1, DLX2, MTF1, GBP1, DPH5, NMUR2, TMEM37, GTPBP10, FUS, MTCH2, PCDH9, IGFBP4, OTOA, CENPU, FOCAD, KDM5B, DDX31, FOXO3B, MSH4, ARSG, REXO4, TTC9, KCNS1, CD83, STX1B,
PPFIA3, SH2B3, RILPL2, GDF11, COL11A2, IFT74, DPH2, POLG, IAPP, LHFPL4, GFM2, SLC26A9, CTSL, CAPZA1, MTERF3, ANO9, ADCK5, GPS2, UGT2B17, LOX, RIMBP3, ROR1, HSPA2, GHRL, GADD45GIP1,
STAP2, TRUB2, VAMP7, NGB, ZNF142, IL1R2, TEP1, MSANTD2, TMEM70, FLAD1, ITPKA, TMEM268, RBFOX1, TEDC1, EMC2, PTDSS1, HNRNPF, SOX15, TSC22D4, BRI3, EOLA1, CYB561D1, HOXD12, CYB5R4, MIPEP,
CD44, TMEM174, ARL8B, SULT1A2, GTSE1, FSTL4, SMCHD1, H2BC10, CMC1, NCOA4, TMED1, H3C11, PCSK1N, EFCAB7, TAC1, FAM120AOS, CSRP2, CENPP, TOMM70, RPE65, AASDHPPT, NR1D1, FBXW2, PBX4, DDX28,
TRMT61A, GOLT1A, H3C3, ATG9A, FYB2, MRPS17, PLA2G12A, PRRT1, RASA4B, CTC1, RSRP1, SPINK2, GPATCH11, ZFAND2A, PPP1R14D, HEXIM1, CEP295, ABRAXAS2, RHCE, SAMD10, AGFG1, APOC4, SLC25A26, DIS3L, ATP10A,
ALX3, LYPD5, MRPL20, ENC1, FUT5, PI4KB, VMAC, KRABD5, DNER, SSBP1, YTHDF2, SNRPA, CD2BP2, SLC41A3, GALP, CYS1, MAP4K4, HNRNPD, GATB, HSD17B14, CHD1, PDHB, MTG1, HEMK2, ZFP36L1,
C1orf162, MIDEAS, ESPN, KIF22, MKNK1, MRPS15, RIMS4, SYT6
